# Zyg11b

Organism: Mus musculus
Source: miEAA, NPInter mature

microRNAs (12):
mmu-miR-452-3p, mmu-miR-34b-5p, mmu-miR-6349, mmu-miR-302c-3p, mmu-miR-497a-5p, mmu-miR-128-3p, mmu-miR-449b, mmu-miR-449a-5p, mmu-miR-6539, mmu-miR-151-3p, mmu-miR-34c-5p, mmu-miR-449c-5p
